Gene set: Ran binding domain
Species: Homo sapiens
Database: Harmonizome dataset InterPro Predicted Protein Domain Annotations
Link: https://www.ebi.ac.uk/interpro/entry/IPR000156
Set type: protein domain
Association: protein-protein domain associations by sequence similarity to domain signatures
Measurement: association by computational motif search

Genes (12):
RANBP3L, RGPD6, RGPD2, RGPD8, NUP50, RGPD4, RGPD1, RGPD3, RANBP1, RANBP3, RANBP2, ENAH
